Organism: Homo sapiens
Source: Enrichr library lncHUB lncRNA Co-Expression
Set type: genes whose expression correlates most with the named gene across public RNA-seq samples
Resource: https://amp.pharm.mssm.edu/lnchub/

Genes (100):
GPR137, UCK1, TMT1B, SAMD14, C12orf43, GALK1, OSGEPL1, MST1, AMBP, ACOT13, FBXO44, CZIB, MAT1A, TCEA2, SIRT4, ITIH3, CPSF4L, PECR, RWDD3, HAGH, APOM, PAQR9, KYAT1, ANGPTL3, ABHD1,
RFNG, ALKBH2, DEMA1, TMEM42, ACBD4, ZNHIT1, NADK2, NUDT6, NPB, F2, COA5, ARL16, ACYP2, TMEM81, POLR3GL, RABEPK, LRRC20, SERPINC1, NR1I3, BLOC1S1, CHST13, MRPL40, ALDH5A1, METTL23, VWCE,
C17orf100, PROC, SMIM11B, CDPF1, ADAMTS13, GEMIN6, GLYCTK, ASGR1, ITIH1, APOH, AGMO, GET1, RNF215, SAT2, IDNK, ARMC12, HSPB9, PFN4, APOC4-APOC2, PJVK, TCP10L, PCYT2, TMCO6, CDKL3, SLC38A3,
GAMT, CXXC5, PPIL3, SMLR1, ZNF691, LIME1, UBE2D4, HCN3, MLXIPL, GCSH, RSAD1, AGT, FAM229B, SMIM11, UROD, PCED1A, ZMAT5, PIPOX, APOC2, F13B, THPO, UQCC6, APOC1, KLF15, CDO1

Gene set: MAP3K2-DT
